chr9 21032251 21075588
Mus musculus, miEAA, miRBase Cluster precursor

microRNAs (2):
- mmu-mir-1900
- mmu-mir-7082
